Gene list: Crown_gall
Species: Homo sapiens
Database: Enrichr library Jensen TISSUES
Set type: genes or proteins expressed in a tissue or cell type
Resource: http://tissues.jensenlab.org/

Genes (13):
TRIT1, TSR1, DNAI1, FOXL2, VIPR1, MAS1, SERPINB6, PGAP3, NLRP6, SERINC1, RRM2, LARS2, ARF5
